GO term: tRNA threonylcarbamoyladenosine modification
Species: Xenopus tropicalis
Database: Gene Ontology annotations
Description: The attachment of a carbonyl group and a threonine to the amino group of the adenine residue immediately 3' of the anticodon, in tRNAs that decode ANN codons (where N is any base).
Identifier: GO:0002949
Synonyms: t6A biosynthesis; t6A biosynthetic process; t6A tRNA modification; threonylcarbamoyladenosine anabolism; threonylcarbamoyladenosine biosynthesis; threonylcarbamoyladenosine biosynthetic process
Parent terms: is a tRNA modification
Aspect: biological process
Evidence codes: IBA biological aspect of ancestor; IEA electronic annotation; ISS sequence or structural similarity

Genes annotated directly (5):
- lage3 (L antigen family member 3): involved in, IBA
- osgep (O-sialoglycoprotein endopeptidase): acts upstream of or within, IEA
- osgepl1 (O-sialoglycoprotein endopeptidase-like 1): acts upstream of or within, IEA; ISS
- tprkb (TP53RK binding protein): involved in, IBA
- tp53rk (TP53 regulating kinase): involved in, IBA
